Set: Abnormal Skeletal Muscle Fiber Morphology MP:0003084
Species: Mus musculus
Database: Enrichr library MGI Mammalian Phenotype Level 4 2024
Set type: genes associated with a phenotype
Resource: http://www.informatics.jax.org/

Genes (88):
- Ghitm (growth hormone inducible transmembrane protein)
- Syne1 (spectrin repeat containing, nuclear envelope 1)
- Acadvl (acyl-Coenzyme A dehydrogenase, very long chain)
- Acta1 (actin alpha 1, skeletal muscle)
- Cav1 (caveolin 1, caveolae protein)
- Atp7a (ATPase, copper transporting, alpha polypeptide)
- Ighmbp2 (immunoglobulin mu DNA binding protein 2)
- Dmd (dystrophin, muscular dystrophy)
- Mybpc2 (myosin binding protein C, fast-type)
- Pnpla7 (patatin-like phospholipase domain containing 7)
- Lmod3 (leiomodin 3 (fetal))
- Chrng (cholinergic receptor, nicotinic, gamma polypeptide)
- Asnsd1 (asparagine synthetase domain containing 1)
- Cisd2 (CDGSH iron sulfur domain 2)
- Scn4a (sodium channel, voltage-gated, type IV, alpha)
- Scyl3 (SCY1-like 3 (S. cerevisiae))
- Trim32 (tripartite motif-containing 32)
- Adipoq (adiponectin, C1Q and collagen domain containing)
- Fbn1 (fibrillin 1)
- Cacna1s (calcium channel, voltage-dependent, L type, alpha 1S subunit)
- Chchd10 (coiled-coil-helix-coiled-coil-helix domain containing 10)
- Ar (androgen receptor)
- Pomgnt1 (protein O-linked mannose beta 1,2-N-acetylglucosaminyltransferase)
- Col13a1 (collagen, type XIII, alpha 1)
- Ncoa3 (nuclear receptor coactivator 3)
- Plec (plectin)
- Sypl2 (synaptophysin like 2)
- Chkb (choline kinase beta)
- Capn3 (calpain 3)
- Uchl3 (ubiquitin carboxyl-terminal esterase L3 (ubiquitin thiolesterase))
- Trio (triple functional domain (PTPRF interacting))
- Csrp3 (cysteine and glycine-rich protein 3)
- Chd4 (chromodomain helicase DNA binding protein 4)
- Xk (X-linked Kx blood group antigen, Kell and VPS13A binding protein)
- Neb (nebulin)
- Col6a1 (collagen, type VI, alpha 1)
- Meg3 (maternally expressed 3)
- Casq1 (calsequestrin 1)
- Pfkm (phosphofructokinase, muscle)
- H6pd (hexose-6-phosphate dehydrogenase (glucose 1-dehydrogenase))
- Mtm1 (X-linked myotubular myopathy gene 1)
- Myh4 (myosin, heavy polypeptide 4, skeletal muscle)
- Dag1 (dystroglycan 1)
- Ilf3 (interleukin enhancer binding factor 3)
- Chrne (cholinergic receptor, nicotinic, epsilon polypeptide)
- Sod2 (superoxide dismutase 2, mitochondrial)
- Cacnb1 (calcium channel, voltage-dependent, beta 1 subunit)
- Als2 (alsin Rho guanine nucleotide exchange factor)
- Mstn (myostatin)
- Mbnl1 (muscleblind like splicing regulator 1)
- Ppargc1a (peroxisome proliferative activated receptor, gamma, coactivator 1 alpha)
- Flnc (filamin C, gamma)
- Vcp (valosin containing protein)
- Sacs (sacsin)
- Fst (follistatin)
- RNR2
- THUMPD3-AS1
- Ski (ski proto-oncogene)
- Lama2 (laminin, alpha 2)
- Cav3 (caveolin 3)
- Emd (emerin)
- Lmo7 (LIM domain only 7)
- Dysf (dysferlin)
- Ryr1 (ryanodine receptor 1, skeletal muscle)
- Hspb8 (heat shock protein family B (small) member 8)
- Mmp14 (matrix metallopeptidase 14 (membrane-inserted))
- Cav2 (caveolin 2)
- Fkrp (fukutin related protein)
- Stac3 (SH3 and cysteine rich domain 3)
- Tmem184b (transmembrane protein 184b)
- Cfl2 (cofilin 2, muscle)
- Plpp7 (phospholipid phosphatase 7 (inactive))
- Afg3l2 (AFG3-like AAA ATPase 2)
- Large1 (LARGE xylosyl- and glucuronyltransferase 1)
- Stim1 (stromal interaction molecule 1)
- Limch1 (LIM and calponin homology domains 1)
- Gaa (glucosidase, alpha, acid)
- Sgca (sarcoglycan, alpha (dystrophin-associated glycoprotein))
- Hspg2 (perlecan (heparan sulfate proteoglycan 2))
- Dst (dystonin)
- Barx2 (BarH-like homeobox 2)
- Dnm2 (dynamin 2)
- Il6 (interleukin 6)
- Des (desmin)
- Mbnl2 (muscleblind like splicing factor 2)
- Synm (synemin, intermediate filament protein)
- Gmppa (GDP-mannose pyrophosphorylase A)
- Hprt1 (hypoxanthine phosphoribosyltransferase 1)
